GO term: type II interferon binding
Species: Mus musculus
Database: Gene Ontology annotations
Description: Binding to type II interferon, also known as interferon-gamma.
Identifier: GO:0019964
Synonyms: IFN-gamma binding; IFNG binding
Parent terms: is a interferon binding
Aspect: molecular function
Evidence codes: IEA electronic annotation; ISO sequence orthology; ISS sequence or structural similarity

Genes annotated directly (1):
- Klhl20 (kelch-like 20): enables, ISS; IEA; ISO
